Gene set: DNMT3L
Species: Homo sapiens
Database: Harmonizome dataset Pathway Commons Protein-Protein Interactions
Description: DNA (cytosine-5-)-methyltransferase 3-like. CpG methylation is an epigenetic modification that is important for embryonic development, imprinting, and X-chromosome inactivation. Studies in mice have demonstrated that DNA methylation is required for mammalian development. This gene encodes a nuclear protein with similarity to DNA methyltransferases, but is not thought to function as a DNA methyltransferase as it does not contain the amino acid residues necessary for methyltransferase activity. However, it does stimulate de novo methylation by DNA cytosine methyltransferase 3 alpha and is thought to be required for the establishment of maternal genomic imprints. This protein also mediates transcriptional repression through interaction with histone deacetylase 1. Alternatively spliced transcript variants encoding different isoforms have been found for this gene. [provided by RefSeq, Jul 2012] (NCBI Entrez Gene Database, 29947)
Link: http://www.ncbi.nlm.nih.gov/gene/29947
Set type: interacting protein
Association: protein-protein associations from low-throughput or high-throughput protein-protein interaction data
Measurement: association by data aggregation

Genes (12):
DNMT3A, DNMT3B, GSK3B, H2AC20, H2BC21, H3-3A, H3C15, H4C6, HDAC1, NUDT21, PHPT1, RSL24D1
